Organism: Homo sapiens
Source: Enrichr library Rare Diseases GeneRIF ARCHS4 Predictions
Set type: genes associated with a disease
Resource: https://www.ncbi.nlm.nih.gov/gene/about-generif

Genes (200):
CARD11 ZC3H12A TRAF1 LRCH4 RPS6KA1 GMIP RASA3 IRF1 CD3E CD5 KLF2 CD4 PACS1 ARHGAP30 STAT5B MYO1F OGFR MYO9B RNF44 TCF7 PSD4 NFKB2 CD6 P2RY8 PRF1
SELPLG DENND2D CFLAR TYK2 PTK2B FNBP1 ACAP1 PTPRC DENND4B PREX1 STK4 HIVEP2 KDM6B CD7 MYO1G DENND1C TNFRSF1B RELB TMC8 PIK3CD TGFB1 IL16 KDM2A CD8A CARMIL2
DEF6 ITK TFEB GBP2 CD48 PPM1M BTN3A3 TAP1 SPOCK2 BTN3A1 RAC2 RNF166 TRAPPC10 NOD2 WAS RIN3 ARHGAP25 SASH3 TRAF3IP3 NLRP1 GRAMD1A NUP210 TAGAP RASGRP2 FAM53B
KLF13 CD53 GAK CRTC2 SEPTIN9 CYTH1 ITGAL NLRC3 XPO6 ATP2A3 NBEAL2 ARHGEF1 PARVG PPP1R16B CHD3 LIMD2 IL10RA RUNX3 GRK6 KIF21B ELAPOR2 VAV1 CD37 DUSP2 SUN2
ADORA2A PSTPIP1 ADAM8 IKZF1 FGD3 ETS1 RCSD1 SIPA1 CYLD MOB3A RNF213 CYTH4 INPP5D DOCK2 TCIRG1 GPSM3 RIPOR2 TMC6 TNIP1 ARHGAP27 HELZ2 IL2RG ADGRE5 TNFRSF14 LAPTM5
ADCY7 MX2 ARID5A EML3 MYCBP2 RASAL3 HLA-B AKNA ARAP1 PTPN6 EFHD2 LCP1 ABHD17A DOCK10 LENG8 ARHGAP4 TRBC2 CDC42SE1 ABCA7 CSK CORO1A RASSF2 EVL MAP4K1 PRKCH
HCK SSH2 EHD1 NLRC5 STK10 ANAPC2 ATM PIK3R5 TRAC NCKAP1L SMAP2 RAPGEF1 PLEKHA2 PLCB2 WIPF1 HLA-E LSP1 LILRB2 MLLT6 RASSF5 PPP1R18 IL4R CCDC88C FBRS THEMIS2
TBC1D10C LCP2 ARHGAP45 CCDC88B DOCK8 CD247 SEPTIN1 GVINP1 JAK3 HCLS1 ARRB2 SBNO2 GPR132 GRK2 PARP10 SH3BP1 HLA-A SLAMF1 ARHGAP9 FMNL1 CORO7 STAT6 TRAPPC14 HLA-C APBB1IP

Set: Subcutaneous panniculitis-like T-cell lymphoma
